hyperphosphatasia with impaired intellectual development syndrome 1
Homo sapiens, GenCC gene-disease validity submissions

Identifier: MONDO:0009398

Genes (1):
- PIGV (phosphatidylinositol glycan anchor biosynthesis class V): moderate (autosomal recessive, Ambry Genetics); moderate (autosomal recessive, ClinGen) PMID:20802478 PMID:21739589; strong (autosomal recessive, Labcorp Genetics (formerly Invitae)) PMID:120380 PMID:121402; definitive (autosomal recessive, G2P) PMID:17351347 PMID:20802478; 1 more
